Abnormal parietal bone morphology
Homo sapiens, DisGeNET, all sources

UMLS: C4021834
Class: Anatomical Abnormality

Score 0.1 to 0.3 (9):
PIGL, FIG4, PGAP2, PIGV, VAC14, PIGO, PIGY, PGAP3, PIGW
